Polypterus sp.: curated Gene Ontology annotations
Source: UniProt-GOA
Evidence codes: ISS sequence or structural similarity

mitochondrial inner membrane (cellular component, GO:0005743)
- mt-co2 (Cytochrome c oxidase subunit 2): located in, ISS
- mt-co1 (Cytochrome c oxidase subunit 1): located in, ISS
- mt-cyb (Cytochrome b): located in, ISS

respiratory chain complex IV (cellular component, GO:0045277)
- mt-co2: part of, ISS
- mt-co1: part of, ISS

cytochrome-c oxidase activity (molecular function, GO:0004129)
- mt-co2: enables, ISS
- mt-co1: enables, ISS
